Organism: Schizosaccharomyces pombe
Source: PomBase single-locus phenotype annotations

Genes whose perturbation gives this phenotype (1):
- ddb1 (protein Ddb1): ddb1delta (deletion, Chromatin immunoprecipitation experiment) PMID:26518661

Phenotype: normal histone H3-K9 dimethylation at transposable element during vegetative growth
A cellular process phenotype observed in the vegetative growth phase of the life cycle in which the dimethylation of lysine at position 9 of histone H3 is normal (i.e. indistinguishable from wild type) at transposable elements.
Identifier: FYPO:0006989
Synonyms: normal histone H3 K9 dimethylation at transposable element during vegetative growth; normal histone H3-K9 dimethylation at transposon during vegetative growth; normal histone H3K9 dimethylation at transposable element during vegetative growth; normal histone H3K9me2 at transposable element during vegetative growth; normal histone lysine H3 K9 dimethylation at transposable element during vegetative growth
Parent terms: is a normal histone H3-K9 methylation during vegetative growth
